# C11orf30

Organism: Homo sapiens
Source: Harmonizome dataset Pathway Commons Protein-Protein Interactions
Set type: interacting protein
Association: protein-protein associations from low-throughput or high-throughput protein-protein interaction data
Measurement: association by data aggregation

chromosome 11 open reading frame 30.  (NCBI Entrez Gene Database, 56946)

Genes (108):
- SAP30 (Sin3A associated protein 30)
- PHF21A (PHD finger protein 21A)
- HMG20A (high mobility group 20A)
- ASH2L (ASH2 like, histone lysine methyltransferase complex subunit)
- SUMO2 (small ubiquitin like modifier 2)
- ZNF335 (zinc finger protein 335)
- TADA2A (transcriptional adaptor 2A)
- IPO5 (importin 5)
- MIDEAS (mitotic deacetylase associated SANT domain protein)
- PFDN6 (prefoldin subunit 6)
- GSE1 (Gse1 coiled-coil protein)
- TRMT61A (tRNA methyltransferase 61A)
- MIER1 (MIER1 transcriptional regulator)
- HMG20B (high mobility group 20B)
- GATAD2B (GATA zinc finger domain containing 2B)
- MTA3 (metastasis associated 1 family member 3)
- TXNDC5 (thioredoxin domain containing 5)
- ESD (esterase D)
- MBD3 (methyl-CpG binding domain protein 3)
- ARID4B (AT-rich interaction domain 4B)
- UBC (ubiquitin C)
- RBBP4 (RB binding protein 4, chromatin remodeling factor)
- PFDN2 (prefoldin subunit 2)
- TBL1XR1 (TBL1X/Y related 1)
- SNRNP70 (small nuclear ribonucleoprotein U1 subunit 70)
- KDM1A (lysine demethylase 1A)
- CDK2AP1 (cyclin dependent kinase 2 associated protein 1)
- IKZF1 (IKAROS family zinc finger 1)
- ZMYND8 (zinc finger MYND-type containing 8)
- BEND3 (BEN domain containing 3)
- MTA2 (metastasis associated 1 family member 2)
- MTA1 (metastasis associated 1)
- ARID5B (AT-rich interaction domain 5B)
- RBBP7 (RB binding protein 7, chromatin remodeling factor)
- TRERF1 (transcriptional regulating factor 1)
- MIER3 (MIER family member 3)
- HDIP1 (HDAC and MIER1 interacting protein 1)
- PWWP2A (PWWP domain containing 2A)
- ZMYM3 (zinc finger MYM-type containing 3)
- PFDN5 (prefoldin subunit 5)
- VBP1 (VHL binding protein 1)
- CBX1 (chromobox 1)
- RB1 (RB transcriptional corepressor 1)
- ZNF521 (zinc finger protein 521)
- BRCA2 (BRCA2 DNA repair associated)
- BBX (BBX high mobility group box domain containing)
- RERE (arginine-glutamic acid dipeptide repeats)
- SAP30L (SAP30 like)
- BRMS1 (BRMS1 transcriptional repressor and anoikis regulator)
- CHD4 (chromodomain helicase DNA binding protein 4)
- ADNP (activity dependent neuroprotector homeobox)
- ING2 (inhibitor of growth family member 2)
- ZNF516 (zinc finger protein 516)
- MBD2 (methyl-CpG binding domain protein 2)
- RCOR3 (REST corepressor 3)
- RCOR2 (REST corepressor 2)
- SAP130 (Sin3A associated protein 130)
- NARS1 (asparaginyl-tRNA synthetase 1)
- SIN3B (SIN3 transcription regulator family member B)
- RBBP5 (RB binding protein 5, histone lysine methyltransferase complex subunit)
- BRMS1L (BRMS1 like transcriptional repressor)
- KDM5A (lysine demethylase 5A)
- ING1 (inhibitor of growth family member 1)
- ZNF217 (zinc finger protein 217)
- ZNF687 (zinc finger protein 687)
- SIN3A (SIN3 transcription regulator family member A)
- IKZF2 (IKAROS family zinc finger 2)
- HDAC1 (histone deacetylase 1)
- CDYL (chromodomain Y like)
- HDAC2 (histone deacetylase 2)
- APPL1 (adaptor protein, phosphotyrosine interacting with PH domain and leucine zipper 1)
- ZNF512B (zinc finger protein 512B)
- SRRM2 (serine/arginine repetitive matrix 2)
- BCL11B (BCL11 transcription factor B)
- ZBTB2 (zinc finger and BTB domain containing 2)
- ZNF592 (zinc finger protein 592)
- RREB1 (ras responsive element binding protein 1)
- DNAJA1 (DnaJ heat shock protein family (Hsp40) member A1)
- ARID4A (AT-rich interaction domain 4A)
- BCL11A (BCL11 transcription factor A)
- ZNF827 (zinc finger protein 827)
- IDH2 (isocitrate dehydrogenase (NADP(+)) 2)
- KPNA3 (karyopherin subunit alpha 3)
- SINHCAF (SIN3-HDAC complex associated factor)
- ACADM (acyl-CoA dehydrogenase medium chain)
- WDR5 (WD repeat domain 5)
- NRF1 (nuclear respiratory factor 1)
- KPNA1 (karyopherin subunit alpha 1)
- ZMYM2 (zinc finger MYM-type containing 2)
- GATAD2A (GATA zinc finger domain containing 2A)
- CTBP1 (C-terminal binding protein 1)
- ZNF609 (zinc finger protein 609)
- CSNK2A1 (casein kinase 2 alpha 1)
- PHF12 (PHD finger protein 12)
- KPNA6 (karyopherin subunit alpha 6)
- CSNK2B (casein kinase 2 beta)
- RCOR1 (REST corepressor 1)
- ZMYND11 (zinc finger MYND-type containing 11)
- EHMT2 (euchromatic histone lysine methyltransferase 2)
- MIER2 (MIER family member 2)
- CHD3 (chromodomain helicase DNA binding protein 3)
- KPNA4 (karyopherin subunit alpha 4)
- SUDS3 (SIN3A corepressor complex component SDS3)
- ADH5 (alcohol dehydrogenase 5 (class III), chi polypeptide)
- DNTTIP1 (deoxynucleotidyltransferase terminal interacting protein 1)
- GATAD1 (GATA zinc finger domain containing 1)
- ACTL6A (actin like 6A)
- TNRC18 (trinucleotide repeat containing 18)

Link: http://www.ncbi.nlm.nih.gov/gene/56946
